Jensen COMPARTMENTS
Organism: Homo sapiens
Source: Enrichr
Each entry lists proteins located in a subcellular compartment.

NSMCE4A, EID3, NSMCE2, NSMCE1, SMC6, SMC5 (Smc5-Smc6 complex)
SEC23A, STX17, HSD3B1, TTYH1, HSD3B2, SVIP (Smooth endoplasmic reticulum membrane)
SEC23A, STX17, HSD3B1, TTYH1, SVIP, FTCD (Smooth endoplasmic reticulum part)
SPTBN4, SPTA1, EPB41, EPB41L2, SPTAN1, SPTB, SPTBN1, SPTBN2 (Spectrin)
FLACC1, GSTM3, PGK2, AKAP4, AKAP3, SPA17 (Sperm fibrous sheath)
APOM, PON1, APOA1, APOC2, HPR, APOA2, CLU (Spherical high-density lipoprotein particle)
NPM1, TBCCD1, NDE1, AURKC, NUBP2, AURKB, DLGAP5 (Spindle pole centrosome)
TMC1, CEACAM16, HOMER2, STRC, LHFPL5, ESPN, NHERF1 (Stereocilium tip)
ZNHIT1, RUVBL1, ING3, KAT5, RUVBL2, ANP32E, EP400, BRD8 (Swr1 complex)
C1QL1, ADGRB3, PRSS12, GRIN1, CDH8, COLQ, ACHE (Synaptic cleft)
THOC2, THOC1, THOC3, THOC6, THOC5, THOC7 (THO complex)
THOC2, THOC1, THOC3, THOC5, THOC7 (THO complex part of transcription export complex)
TRAPPC4, TRAPPC1, TRAPPC6B, TRAPPC6A, TRAPPC8, TRAPPC5, TRAPPC10, TRAPPC3L (TRAPP complex)
ACD, TERB1, TINF2, TERF1, TERF2, TERF2IP (Telosome)
SLC11A1, STXBP3, VAMP1, STX7, ADAM8 (Tertiary granule)
TNNT2, TNNC1, TNNC2, TNNT3, TNNI2, TNNI3, TNNI1 (Troponin complex)
SNRPD3, SNRPD2, SNRPD1, PRPF31, SNRPF, SNRPG, SNRPE, SNRPB (U4 snRNP)
LSM7, LSM6, LSM5, LSM4, LSM3 (U6 snRNP)
LSM10, SNRPD3, SNRPF, SNRPG, SNRPE, SNRPB (U7 snRNP)
UBE2U, UBE2V1, UBE2A, UBE2B, UBE2V2, STUB1, RNF40, UBE2N (Ubiquitin conjugating enzyme complex)
MYL6, MYO1F, MYO1C, MYO6, MYO7A, MYO9A, MYL6B (Unconventional myosin complex)
USP33, VHL, CUL2, VHLL, ELOB, ELOC (VCB complex)
NPLOC4, VCP, UFD1, FAF1, FAF2, UBXN7 (VCP-NPL4-UFD1 AAA ATPase complex)
ATP6V0B, TCIRG1, ATP6V0A4, ATP6V0A1, ATP6V0A2 (Vacuolar proton-transporting V-type ATPase, V0 domain)
CRHBP, DAGLA, UCN3, CRH, UCN, TNFRSF1B (Varicosity)
ERVFRD-1, ERV3-1, HSBP1L1, NCR3LG1, ERVW-1 (Virion)
CCT3, CCT2, ZPBP2, HSPA1L, TCP1, CCT8, CCT7, CCT5 (Zona pellucida receptor complex)
KIFC3, JUP, SORBS1, PLEKHA7, CTNNA1, NECTIN2, VCL, CAMSAP3 (Zonula adherens)
PRKAR1B, PRKAR1A, PRKAR2B, PRKAR2A, AKAP4, PRKACA (cAMP-dependent protein kinase complex)
CCT4, CCT3, CCT6A, CCT2, TCP1, CCT8, CCT7, CCT5 (chaperonin-containing T-complex)
SLC32A1, SYT1, GAD2, HSPA8, DNAJC5, GAD1, VAMP2 (clathrin-sculpted gamma-aminobutyric acid transport vesicle)
SLC32A1, SYT1, GAD2, HSPA8, DNAJC5, GAD1, VAMP2 (clathrin-sculpted gamma-aminobutyric acid transport vesicle membrane)
MZT2B, MZT2A, TUBGCP6, TUBGCP4, BRCA1, TUBGCP5 (gamma-tubulin large complex)
MZT2B, TUBGCP6, TUBGCP4, BRCA1, TUBGCP5, MZT1 (gamma-tubulin ring complex)
DPM2, PIGC, PIGP, PIGA, PIGQ, PYURF, PIGY (glycosylphosphatidylinositol-N-acetylglucosaminyltransferase (GPI-GnT) complex)
RAP1A, RGP1, ELMO1, PDE3B, RIC1, RASGRP3, DOCK1, DGKI (guanyl-nucleotide exchange factor complex)
IGFBP5, IGFBP3, IGF1 (insulin-like growth factor binding protein complex)
RAB4B, DENND4C, RAB13, MYO5A, SLC2A4, RAB4A, RAB4BP (insulin-responsive compartment)
AGO4, AGO3, AGO2, AGO1, TARBP2 (micro-ribonucleoprotein complex)
COL4A1, COL4A3, COL4A2, COL4A5, COL8A1, COL4A4 (network-forming collagen trimer)
